FTCD (Homo sapiens): relations recorded in curated interaction databases

FTCD interacts with AGR2 (IntAct) [PMID 32296183]; BEX3 (IntAct) [PMID 35914814]; BIRC2 (IntAct) [PMID 35914814]; CCDC183 (IntAct/BioGRID) [PMID 32296183]; DGCR6 (IntAct) [PMID 35914814]; DNM1 (IntAct) [PMID 35914814]; DST (IntAct) [PMID 35914814]; EIF4A1 (IntAct) [PMID 35914814]; EIF4A2 (IntAct) [PMID 35914814]; GAD2 (IntAct) [PMID 35914814]; GRB14 (BioGRID) [PMID 11278563]; HGS (IntAct/BioGRID) [PMID 32296183]; HIF1A (BioGRID) [PMID 24686083]; HSPA2 (IntAct) [PMID 35914814]; IDS (IntAct) [PMID 35914814]; KASH5 (IntAct/BioGRID) [PMID 25416956]; MED4 (IntAct/BioGRID) [PMID 25416956]; NAA25 (IntAct) [PMID 35914814]; PALS1 (IntAct/BioGRID) [PMID 32296183]; RDX (IntAct) [PMID 35914814]; SNRNP70 (IntAct) [PMID 35914814]; SPTBN1 (IntAct) [PMID 35914814]; TNKS2 (BioGRID) [PMID 11278563]; USP34 (IntAct) [PMID 35914814]; ZMYM5 (IntAct) [PMID 35914814].
FTCD interacts with ZRANB1 (BioGRID) [PMID 35944360].